extrinsic component of neuronal dense core vesicle membrane (GO:0098674)
Mus musculus, miEAA, GO Annotations indirect mature

microRNAs (15):
mmu-miR-3069-5p mmu-miR-881-3p mmu-miR-18b-5p mmu-miR-466k mmu-miR-466i-5p mmu-miR-466l-5p mmu-miR-18a-5p mmu-miR-129-5p mmu-miR-653-5p mmu-miR-17-5p mmu-miR-15a-5p mmu-miR-466d-5p mmu-miR-494-3p mmu-let-7b-5p mmu-miR-5134-5p
